Organism: Danio rerio
Source: Gene Ontology annotations
Aspect: biological process
Evidence codes: IBA biological aspect of ancestor; IDA direct assay

Genes annotated directly (4):
- taar13c (trace amine associated receptor 13c): involved in, IDA PMID:24218586
- cnga1a (cyclic nucleotide gated channel subunit alpha 1a): involved in, IBA
- cnga4 (cyclic nucleotide gated channel subunit alpha 4): involved in, IBA
- gnas (GNAS complex locus): involved in, IBA

Further genes annotated to more specific terms (119):
- olfcb1 (olfactory receptor C family, b1)
- or109-6 (odorant receptor, family 42, subfamily A, member 3)
- or21.49 (odorant receptor 21.49)
- or30bt1 (odorant receptor family 30, subfamily BT, member 1)
- or30bt3 (odorant receptor family 30, subfamily BT, member 3)
- or30bt5 (odorant receptor, family 30, subfamily BT, member 5)
- or30bu1 (odorant receptor, family 30, subfamily BU, member 1)
- or30bw1 (odorant receptor, family 30, subfamily BW, member 1)
- or30bx1 (odorant receptor, family 30, subfamily BX, member 1)
- or30by1 (odorant receptor, family 30, subfamily BY, member 1)
- or30by2 (odorant receptor, family 30, subfamily BY, member 2)
- or40a1 (odorant receptor, family 40, subfamily A, member 1)
- or41a1 (odorant receptor, family 41, subfamily A, member 1)
- or41a2 (odorant receptor, family 41, subfamily A, member 2)
- or41a3 (odorant receptor, family 41, subfamily A, member 3)
- or42a1 (odorant receptor, family 42, subfamily A, member 1)
- or42a2 (odorant receptor, family 42, subfamily A, member 2)
- or42a4 (odorant receptor, family 42, subfamily A, member 4)
- or42a5 (odorant receptor, family 42, subfamily A, member 5)
- or42a6 (odorant receptor, family 42, subfamily A, member 6)
- or42a7 (odorant receptor, family 42, subfamily A, member 7)
- or42a8 (odorant receptor, family 42, subfamily A, member 8)
- or42a9 (odorant receptor, family 42, subfamily A, member 9)
- or42b1 (odorant receptor, family 42, subfamily B, member 1)
- or42b2 (odorant receptor, family 42, subfamily B, member 2)
- or42c1 (odorant receptor, family 42, subfamily C, member 1)
- or42d1 (odorant receptor, family 42, subfamily D, member 1)
- or42d2 (odorant receptor, family 42, subfamily D, member 2)
- or42d3 (odorant receptor, family 42, subfamily D, member 3)
- or42e2 (odorant receptor, family 42, subfamily E, member 2)
- or42e3 (odorant receptor, family 42, subfamily E, member 3)
- or55a1 (odorant receptor, family 55, subfamily A, member 1)
- or55a2 (odorant receptor, family 55, subfamily A, member 2)
- or55a3 (odorant receptor, family 55, subfamily A, member 3)
- or55a4 (olfactory receptor family 55, subfamly A, member 4)
- or55c1 (odorant receptor family 55, subfamily C, member 1)
- or55d1 (odorant receptor, family 55, subfamily D, member 1)
- or60a1 (odorant receptor, family 60, subfamily A, member 1)
- or61a1 (odorant receptor, family 61, subfamily A, member 1)
- or61b1 (odorant receptor, family 61, subfamily B, member 1)
- or61c1 (odorant receptor, family 61, subfamily C, member 1)
- or61c2 (odorant receptor, family 61, subfamily C, member 2)
- or61c3 (odorant receptor, family 61, subfamily C, member 3)
- or62a1 (odorant receptor, family 62, subfamily A, member 1)
- or62a2 (odorant receptor, family 62, subfamily A, member 2)
- or62a3 (odorant receptor, family 62, subfamily A, member 3)
- or62b1 (odorant receptor, family 62, subfamily B, member 1)
- or62b2 (odorant receptor, family 62, subfamily B, member 2)
- or62b3 (odorant receptor, family 62, subfamily B, member 3)
- or62b4 (odorant receptor, family 62, subfamily B, member 4)
- or62b5 (odorant receptor, family 62, subfamily B, member 5)
- or62c1 (odorant receptor, family 62, subfamily C, member 1)
- or62c2 (odorant receptor, family 62, subfamily C, member 2)
- or62c4 (odorant receptor, family 62, subfamily C, member 4)
- or62c5 (odorant receptor, family 62, subfamily C, member 5)
- or62c6 (odorant receptor, family 62, subfamily C, member 6)
- or63b1 (odorant receptor, family 63, subfamily B, member 1)
- or63b2 (odorant receptor, family 63, subfamily B, member 2)
- or63h1 (olfactory receptor family 63, subfamily H, member 1)
- or64a1 (odorant receptor, family 64, subfamily A, member 1)
- or64b1 (odorant receptor, family 64, subfamily B, member 1)
- or64b3 (odorant receptor, family 64, subfamily B, member 3)
- or64b4 (odorant receptor, family 64, subfamily B, member 4)
- or64c1 (odorant receptor, family 64, subfamily C, member 1)
- or64d1 (odorant receptor, family 64, subfamily D, member 1)
- or64e1 (odorant receptor, family 64, subfamily E, member 1)
- or64f1 (odorant receptor, family 64, subfamily F, member 1)
- or64g1 (odorant receptor, family 64, subfamily G, member 1)
- or64g2 (odorant receptor, family 64, subfamily G, member 2)
- or6at1 (odorant receptor, family 6, subfamily AT, member 1)
- or70a11 (odorant receptor, family 70, subfamily A, member 11)
- or70a13 (odorant receptor, family 70, subfamily A, member 13)
- or70a14 (olfactory receptor, family 70, subfamily A, member 14)
- or70a15 (odorant receptor, family 70, subfamily A, member 15)
- or70a16 (odorant receptor, family 70, subfamily A, member 16)
- or70a3 (odorant receptor, family 70, subfamily A, member 3)
- or70a4 (odorant receptor, family 70, subfamily A, member 4)
- or70a5 (olfactory receptor, family 70, subfamily A, member 5)
- or70a7 (olfactory receptor, family 70, subfamily A, member 7)
- or70a8 (odorant receptor, family 70, subfamily A, member 8)
- or70b1 (olfactory receptor, family 70, subfamily B, member 1)
- or71aq1 (odorant receptor, family 71, subfamily AQ, member 1)
- or71aq2 (odorant receptor, family 71, subfamily AQ, member 2)
- or71ar1 (odorant receptor, family 71, subfamily AR, member 1)
- or71as1 (odorant receptor, family 71, subfamily AS, member 1)
- or71as2 (odorant receptor, family 71, subfamily AS, member 2)
- or71at1 (odorant receptor, family 71, subfamily AT, member 1)
- or80a1 (odorant receptor, family 80, subfamily A, member 1)
- or80a10 (odorant receptor, family 80, subfamily A, member 10)
- or80a11 (odorant receptor, family 80, subfamily A, member 11)
- or80a13 (odorant receptor, family 80, subfamily A, member 13)
- or80a2 (odorant receptor, family 80, subfamily A, member 2)
- or80a3 (odorant receptor, family 80, subfamily A, member 3)
- or80a4 (odorant receptor, family 80, subfamily A, member 4)
- or80a5 (odorant receptor, family 80, subfamily A, member 5)
- or80a6 (odorant receptor, family 80, subfamily A, member 6)
- or80a7 (odorant receptor, family 80, subfamily A, member 7)
- or80a8 (odorant receptor, family 80, subfamily A, member 8)
- or80a9 (odorant receptor, family 80, subfamily A, member 9)
- or90a1 (odorant receptor, family 90, subfamily A, member 1)
- or90b2 (odorant receptor, family 90, subfamily B, member 2)
- or90d2 (olfactory receptor, family 90, subfamily D, member 2)
- or90d3 (odorant receptor, family 90, subfamily D, member 3)
- or90j1 (odorant receptor, family 90, subfamily J, member 1)
- or91a1 (odorant receptor, family 91, subfamily A, member 1)
- or91a3 (odorant receptor, family 91, subfamily A, member 3)
- or92a2 (odorant receptor, family 92, subfamily A, member 2)
- or92a4 (odorant receptor, family 92, subfamily A, member 4)
- or92a7 (odorant receptor, family 92, subfamily A, member 7)
- or95a1 (odorant receptor, family 95, subfamily A, member 1)
- ora3.1 (olfactory receptor class A related 3, tandem duplicate 1)
- ric8b (RIC8 guanine nucleotide exchange factor B)
- si:dkey-92k1.9 (si:dkey-92k1.9)
- tas2r201.1 (taste receptor, type 2, member 201, tandem duplicate 1)
- tas2r202 (taste receptor, type 2, member 202)
- tas2r203 (taste receptor, type 2, member 203)
- tas2r3 (taste receptor, type 2, member 3)
- vmn2r1 (vomeronasal 2, receptor 1)
- zgc:194312 (zgc:194312)

GO term: sensory perception of chemical stimulus
The series of events required for an organism to receive a sensory chemical stimulus, convert it to a molecular signal, and recognize and characterize the signal. This is a neurological process.
Identifier: GO:0007606
Synonyms: chemosensory perception
Parent terms: is a sensory perception
Child terms with annotated genes: sensory perception of smell (114); detection of chemical stimulus involved in sensory perception (118); sensory perception of taste (6)
